Organism: Caenorhabditis elegans
Source: WormEnrichr library GO Biological Process 2018
Set type: genes annotated to a Gene Ontology biological process

Genes (14):
- add-1 (Adducin-related protein 1;Class II aldolase/adducin N-terminal domain-containing protein)
- dlg-1 (Disks large homolog 1)
- F23C8.13 (PDZ domain-containing protein)
- let-413 (PDZ domain-containing protein;Protein Scribble homolog let-413)
- lin-10 (Protein lin-10)
- lin-46 (MoeA N-terminal and linker domain-containing protein)
- mics-1 (Mitochondrial scaffolding protein 1;PDZ domain-containing protein)
- moc-1 (MoaB/Mog domain-containing protein)
- nra-1 (Nicotinic receptor-associated protein 1)
- osm-3 (Osmotic avoidance abnormal protein 3)
- stg-1 (STarGazin (mammalian calcium channel) homolog)
- stg-2 (STarGazin (mammalian calcium channel) homolog)
- unc-116 (Kinesin heavy chain)
- unc-50 (Protein unc-50)

Set: receptor localization to synapse (GO:0097120)
